Disease: movement disease
Species: Homo sapiens
Database: Alliance of Genome Resources disease annotations
Description: A brain disease that is characterized by a clinical syndrome of either hyperkinetic movement or hyperkinetic movement unrelated to weakness or spasticity.
Identifier: DOID:480
Synonyms: Dyskinesia Syndrome; dyskinesia syndromes; Etat Marbre; Movement Disorder; Movement Disorders; Movement Disorder Syndrome
Parent terms: is a central nervous system disease; is a brain disease
Child terms with annotated genes: guanidinoacetate methyltransferase deficiency (1); Parkinsonism (389); congenital mirror movement disorder (4); neurodevelopmental disorder with involuntary movements (1); choreatic disease (147); Stiff-Person syndrome (3); extrapyramidal and movement disease (1); Angelman syndrome (4); tic disorder (9); pantothenate kinase-associated neurodegeneration (7); multiple system atrophy (23); dystonia (65); progressive supranuclear palsy (6); Wilson disease (8); Dyskinesias (494)
Further genes annotated only to more specific terms: 832
Evidence codes: IAGP association of genotype and phenotype; IEA electronic annotation

Associated genes (23):
- HTR1A (5-hydroxytryptamine receptor 1A): implicated via orthology, IEA based on Htr1a (Rno)
- POLG (DNA polymerase gamma, catalytic subunit): implicated, IAGP PMID:15824347
- MT-ATP6 (mitochondrially encoded ATP synthase 6): implicated, IAGP PMID:19626676
- COMT (catechol-O-methyltransferase): implicated via orthology, IEA based on Comt (Rno)
- PRKAR1B (protein kinase cAMP-dependent type I regulatory subunit beta): implicated via orthology, IEA based on Prkar1b (Rno)
- ATRN (attractin): implicated via orthology, IEA based on Atrn (Rno)
- GSTP1 (glutathione S-transferase pi 1): implicated, IAGP PMID:19051221
- DRD4 (dopamine receptor D4): implicated via orthology, IEA based on Drd4 (Rno) | implicated, IAGP PMID:9280153
- UPB1 (beta-ureidopropionase 1): implicated, IAGP
- HCN1 (hyperpolarization activated cyclic nucleotide gated potassium channel 1): implicated via orthology, IEA based on Hcn1 (Rno)
- NR4A1 (nuclear receptor subfamily 4 group A member 1): implicated via orthology, IEA based on Nr4a1 (Rno)
- TTPA (alpha tocopherol transfer protein): implicated, IAGP PMID:7719340
- JUND (JunD proto-oncogene, AP-1 transcription factor subunit): marker via orthology, IEA based on Jund (Rno)
- PDE10A (phosphodiesterase 10A): implicated, IAGP
- DRD2 (dopamine receptor D2): implicated, IAGP PMID:10220438
- EFNB3 (ephrin B3): implicated via orthology, IEA based on Efnb3 (Mmu)
- GSTM1 (glutathione S-transferase mu 1): implicated, IAGP PMID:16160620
- PENK (proenkephalin): marker via orthology, IEA based on Penk (Rno)
- ASPA (aspartoacylase): implicated via orthology, IEA based on Aspa (Rno)
- CPLX1 (complexin 1): implicated via orthology, IEA based on Cplx1 (Rno)
- WARS2 (tryptophanyl tRNA synthetase 2, mitochondrial): implicated via orthology, IEA based on MSW1 (Sce)
- ATP2B3 (ATPase plasma membrane Ca2+ transporting 3): implicated via orthology, IEA based on Atp2b3 (Rno)
- HTR1B (5-hydroxytryptamine receptor 1B): implicated via orthology, IEA based on Htr1b (Rno)
